# miR-346-5p

Organism: Mus musculus
Source: TargetScan Mouse
Method: predicted from conserved seed matches in 3' UTRs; 8mer sites are usually the strongest, then 7mer-m8 and 7mer-A1

Predicted targets whose best site is 7mer-1a (36):
Abcc9 Agfg1 Clcn3 Cnot2 Csnk2a1 Csnk2a2 Dctn4 Eef1akmt2 Elf2 Flrt1 Hk1 Hrk Ikzf3 Kdm4a Kif1b Klf4 Kpna4 Lmod1 Lnpk Lrrc4c Nacc2 Nek9 P2rx3 Polr2f Psmg4
Ptchd1 Rbm25 Rgp1 Ror1 Selenok Smad4 Sp4 Tctn1 Trp53inp2 Unc5c Zbtb16

Predicted targets whose best site is 7mer-m8 (32):
- Samd12 (sterile alpha motif domain containing 12)
- Psme3ip1 (proteasome activator subunit 3 interacting protein 1)
- Prickle2 (prickle planar cell polarity protein 2)
- Smad3 (SMAD family member 3)
- Caln1 (calneuron 1)
- Dnlz (DNL-type zinc finger)
- Prrc2b (proline-rich coiled-coil 2B)
- Fstl4 (follistatin-like 4)
- Vps53 (VPS53 GARP complex subunit)
- Slc43a2 (solute carrier family 43, member 2)
- Kmt2d (lysine (K)-specific methyltransferase 2D)
- Phf5a (PHD finger protein 5A)
- Rtn4rl1 (reticulon 4 receptor-like 1)
- Kif5c (kinesin family member 5C)
- B3gat1 (beta-1,3-glucuronyltransferase 1)
- Man1c1 (mannosidase, alpha, class 1C, member 1)
- Lif (leukemia inhibitory factor)
- Oser1 (oxidative stress responsive serine rich 1)
- Zfyve27 (zinc finger, FYVE domain containing 27)
- Zfp609 (zinc finger protein 609)
- Lrp6 (low density lipoprotein receptor-related protein 6)
- Igf2bp1 (insulin-like growth factor 2 mRNA binding protein 1)
- Zfp12 (zinc finger protein 12)
- Mapre1 (microtubule-associated protein, RP/EB family, member 1)
- Peg10 (paternally expressed 10)
- Vezf1 (vascular endothelial zinc finger 1)
- Hnrnpa1 (heterogeneous nuclear ribonucleoprotein A1)
- Erg28 (ergosterol biosynthesis 28)
- Gm9887 (predicted gene 9887)
- Ajap1 (adherens junction associated protein 1)
- Cbll1 (Cbl proto-oncogene like 1)
- Scml4 (Scm polycomb group protein like 4)

Predicted targets whose best site is 8mer (119):
- 5031439G07Rik (RIKEN cDNA 5031439G07 gene)
- 6430571L13Rik (RIKEN cDNA 6430571L13 gene)
- Abcc6 (ATP-binding cassette, sub-family C member 6)
- Abcg4 (ATP binding cassette subfamily G member 4)
- Acot12 (acyl-CoA thioesterase 12)
- Adam22 (a disintegrin and metallopeptidase domain 22)
- Ago2 (argonaute RISC catalytic subunit 2)
- Antxr1 (anthrax toxin receptor 1)
- Arfgef3 (ARFGEF family member 3)
- Arhgef40 (Rho guanine nucleotide exchange factor 40)
- Ark2c (arkadia (RNF111) C-terminal like ring finger ubiquitin ligase 2C)
- Ascc2 (activating signal cointegrator 1 complex subunit 2)
- Atf7 (activating transcription factor 7)
- Atp8a2 (ATPase, aminophospholipid transporter-like, class I, type 8A, member 2)
- Bcl6 (B cell leukemia/lymphoma 6)
- Cadm3 (cell adhesion molecule 3)
- Carm1 (coactivator-associated arginine methyltransferase 1)
- Cdkn3 (cyclin dependent kinase inhibitor 3)
- Cds2 (CDP-diacylglycerol synthase 2)
- Cib2 (calcium and integrin binding family member 2)
- Coq9 (coenzyme Q9)
- Cpsf7 (cleavage and polyadenylation specific factor 7)
- Creb1 (cAMP responsive element binding protein 1)
- Csnk1d (casein kinase 1, delta)
- Dcaf12l1 (DDB1 and CUL4 associated factor 12-like 1)
- Dym (dymeclin)
- E130308A19Rik (RIKEN cDNA E130308A19 gene)
- Eif3j1 (eukaryotic translation initiation factor 3, subunit J1)
- Eif4e1b (eukaryotic translation initiation factor 4E family member 1B)
- Elk4 (ETS transcription factor ELK4)
- Ephb2 (Eph receptor B2)
- Fads2 (fatty acid desaturase 2)
- Fam131a (family with sequence similarity 131, member A)
- Fgf7 (fibroblast growth factor 7)
- Fgfr2 (fibroblast growth factor receptor 2)
- Fiz1 (Flt3 interacting zinc finger protein 1)
- Gpr26 (G protein-coupled receptor 26)
- Grin2a (glutamate receptor, ionotropic, NMDA2A (epsilon 1))
- Hcfc2 (host cell factor C2)
- Hjurp (Holliday junction recognition protein)
- Hoxa7 (homeobox A7)
- Ikzf2 (IKAROS family zinc finger 2)
- Kansl1 (KAT8 regulatory NSL complex subunit 1)
- Klhdc7a (kelch domain containing 7A)
- Ksr2 (kinase suppressor of ras 2)
- Lgi1 (leucine-rich repeat LGI family, member 1)
- Lhx6 (LIM homeobox protein 6)
- Lmbrd2 (LMBR1 domain containing 2)
- Lmna (lamin A)
- Loxl4 (lysyl oxidase-like 4)
- Macir (macrophage immunometabolism regulator)
- Mapkbp1 (mitogen-activated protein kinase binding protein 1)
- Mbnl1 (muscleblind like splicing regulator 1)
- Mctp2 (multiple C2 domains, transmembrane 2)
- Mef2a (myocyte enhancer factor 2A)
- Mn1 (Mn1 proto-oncogene, transcriptional regulator)
- Nalf2 (NALCN channel auxiliary factor 2)
- Ncoa2 (nuclear receptor coactivator 2)
- Ncoa7 (nuclear receptor coactivator 7)
- Nfam1 (Nfat activating molecule with ITAM motif 1)
- Nfib (nuclear factor I/B)
- Nhsl3 (NHS like 3)
- Nlgn2 (neuroligin 2)
- Nodal (nodal growth differentiation factor)
- Npy1r (neuropeptide Y receptor Y1)
- Nr1h3 (nuclear receptor subfamily 1, group H, member 3)
- Nrbf2 (nuclear receptor binding factor 2)
- Nxph1 (neurexophilin 1)
- Pdgfrb (platelet derived growth factor receptor, beta polypeptide)
- Pik3r3 (phosphoinositide-3-kinase regulatory subunit 3)
- Plscr3 (phospholipid scramblase 3)
- Pou2f1 (POU domain, class 2, transcription factor 1)
- Ppil6 (peptidylprolyl isomerase (cyclophilin)-like 6)
- Ppp1r16b (protein phosphatase 1, regulatory subunit 16B)
- Ppp1r9b (protein phosphatase 1, regulatory subunit 9B)
- Purg (purine-rich element binding protein G)
- Ralbp1 (ralA binding protein 1)
- Rbm39 (RNA binding motif protein 39)
- Rbmx (RNA binding motif protein, X chromosome)
- Rdx (radixin)
- Rims2 (regulating synaptic membrane exocytosis 2)
- Ripor1 (RHO family interacting cell polarization regulator 1)
- Rtn4 (reticulon 4)
- Scrn1 (secernin 1)
- Sema3b (sema domain, immunoglobulin domain (Ig), short basic domain, secreted, (semaphorin) 3B)
- Setd7 (SET domain containing (lysine methyltransferase) 7)
- Sf1 (splicing factor 1)
- Sfmbt1 (Scm-like with four mbt domains 1)
- Shank2 (SH3 and multiple ankyrin repeat domains 2)
- Sit1 (suppression inducing transmembrane adaptor 1)
- Slc10a4-ps (solute carrier family 10 (sodium/bile acid cotransporter family), pseudogene)
- Slc36a1 (solute carrier family 36 (proton/amino acid symporter), member 1)
- Slc39a5 (solute carrier family 39 (metal ion transporter), member 5)
- Smtnl2 (smoothelin-like 2)
- Sod3 (superoxide dismutase 3, extracellular)
- Sorcs3 (sortilin-related VPS10 domain containing receptor 3)
- Spin4 (spindlin family, member 4)
- Spmip5 (sperm microtubule inner protein 5)
- Srsf10 (serine and arginine-rich splicing factor 10)
- Sstr2 (somatostatin receptor 2)
- Susd3 (sushi domain containing 3)
- Suv39h1 (suppressor of variegation 3-9 1)
- Tbc1d4 (TBC1 domain family, member 4)
- Tbx19 (T-box 19)
- Tbx20 (T-box 20)
- Tmem132a (transmembrane protein 132A)
- Tmem170b (transmembrane protein 170B)
- Tnfrsf12a (tumor necrosis factor receptor superfamily, member 12a)
- Traf4 (TNF receptor associated factor 4)
- Traf7 (TNF receptor-associated factor 7)
- Ttc21a (tetratricopeptide repeat domain 21A)
- Urgcp (upregulator of cell proliferation)
- Usp30 (ubiquitin specific peptidase 30)
- Wnt9b (WNT family member 9B)
- Wrn (Werner syndrome RecQ like helicase)
- Zfc3h1 (zinc finger, C3H1-type containing)
- Zfp362 (zinc finger protein 362)
- Zfp775 (zinc finger protein 775)
- Zic1 (zinc finger protein of the cerebellum 1)
